# histone H3K14 ubiquitin ligase activity

Organism: Candida dubliniensis CD36
Source: Gene Ontology annotations
Aspect: molecular function
Evidence codes: IEA electronic annotation

Catalysis of the transfer of a ubiquitin molecule to histone 3 at the lysine-14 residue.

Genes annotated directly (1):
- HRT1 (SCF ubiquitin ligase complex subunit): enables, IEA

Identifier: GO:0140851
Synonyms: histone H3-K14 ubiquitin ligase activity; histone ubiquitin ligase activity (H3-K14 specific)
Parent terms: is a histone H3 ubiquitin ligase activity
